Structure: adult antennal lobe projection neuron DP1l adPN
Species: Drosophila melanogaster
Database: Alliance of Genome Resources curated wild-type expression
Description: Adult uniglomerular antennal lobe projection neuron from the ALad1 neuroblast (FBbt:00067346) lineage with dendrites that mainly innervate antennal lobe glomerulus DP1l. There is around one of these per hemisphere, it fasciculates with the medial antennal lobe tract and it is cholinergic (Bates et al., 2020).
Identifier: FBbt:00007475
Synonyms: DP1l adPN; DP1l_adPN
Parent terms: is a persistent antennal lobe projection neuron; is a antennal lobe projection neuron to mushroom body; is a adult antennal lobe projection neuron to lateral horn; is a adult cholinergic neuron; is a adult antennal lobe projection neuron DP1l; is a adult uniglomerular antennal lobe projection neuron adPN

Genes expressed here (1):
- acj6 (abnormal chemosensory jump 6): (adult stage, in situ reporter) PMID:18653555
